Joubert syndrome 22
Rattus norvegicus, Rat Genome Database disease ontology annotations

A Joubert syndrome that has material basis in homozygous mutation in the PDE6D gene on chromosome 2q37.

Identifier: DOID:0110991
Synonyms: JBTS22; PDE6D-RELATED CONDITION
Parent terms: is a Joubert syndrome
Evidence codes: ISO sequence orthology

Genes annotated directly (1):
- Pde6d (phosphodiesterase 6D): ISO from OMIM; ISO from ClinVar PMID:17496142
